Wavy Vibrissae MP:0001279
Mus musculus, Enrichr library MGI Mammalian Phenotype Level 4 2024

Set type: genes associated with a phenotype
Resource: http://www.informatics.jax.org/

Genes (10):
- Dsg4 (desmoglein 4)
- Atp7a (ATPase, copper transporting, alpha polypeptide)
- C8ORF44-SGK3
- Foxn1 (forkhead box N1)
- Liph (lipase H)
- Egfr (epidermal growth factor receptor)
- Hr (Hr, lysine demethylase and nuclear receptor corepressor)
- Cux1 (cut-like homeobox 1)
- Hephl1 (hephaestin-like 1)
- Tgfa (transforming growth factor alpha)
